Organism: Xenopus laevis
Source: Alliance of Genome Resources disease annotations
Evidence codes: IEA electronic annotation

Associated genes (17):
- bche.L (butyrylcholinesterase L homeolog): marker via orthology, IEA based on BCHE (Hsa)
- crp.4.L (C-reactive protein, pentraxin-related, gene 4 L homeolog): marker via orthology, IEA based on CRP (Hsa)
- il4r.L (interleukin 4 receptor L homeolog): marker via orthology, IEA based on IL4R (Hsa)
- ache.S (acetylcholinesterase (Cartwright blood group) S homeolog): marker via orthology, IEA based on ACHE (Hsa)
- irak4.L (interleukin 1 receptor associated kinase 4 L homeolog): implicated via orthology, IEA based on IRAK4 (Hsa)
- il4r.S (interleukin 4 receptor S homeolog): marker via orthology, IEA based on IL4R (Hsa)
- crp.2.L (C-reactive protein, pentraxin-related, gene 2 L homeolog): marker via orthology, IEA based on CRP (Hsa)
- bchel.S: marker via orthology, IEA based on BCHE (Hsa)
- mmp9.2.L (matrix metallopeptidase 9 gene 2 L homeolog): implicated via orthology, IEA based on MMP9 (Hsa)
- mmp9.S (matrix metallopeptidase 9 gene 1 S homeolog): implicated via orthology, IEA based on MMP9 (Hsa)
- ache.L (acetylcholinesterase (Cartwright blood group) L homeolog): marker via orthology, IEA based on ACHE (Hsa)
- parp1.L (poly(ADP-ribose) polymerase 1 L homeolog): implicated via orthology, IEA based on PARP1 (Hsa)
- mmp9.2.S (matrix metallopeptidase 9 gene 2 S homeolog): implicated via orthology, IEA based on MMP9 (Hsa)
- bchel.L (butyrylcholinesterase like L homeolog): marker via orthology, IEA based on BCHE (Hsa)
- crp.L (C-reactive protein, pentraxin-related L homeolog): marker via orthology, IEA based on CRP (Hsa)
- crp.2.S (C-reactive protein, pentraxin-related, gene 2 S homeolog): marker via orthology, IEA based on CRP (Hsa)
- bche.S (butyrylcholinesterase S homeolog): marker via orthology, IEA based on BCHE (Hsa)

Further genes annotated to more specific terms (2):
tlr2.L tlr2.S

Disease: bacterial meningitis
A meningitis that has material basis in a bacterial infection.
Identifier: DOID:9470
Synonyms: bacterial meningitides
Parent terms: is a Central Nervous System Bacterial Infections; is a meningitis
Child terms with annotated genes: meningococcal meningitis (2)
